Structure: nephrogenic cord
Species: Mus musculus
Database: Alliance of Genome Resources curated wild-type expression
Identifier: EMAPA:16368
Parent terms: part of genitourinary system
Child terms with annotated genes: nephrogenic cord rostral part (2); nephrogenic cord caudal part (2)
Aspect: anatomical structure

Genes expressed here (29):
- Arid5b (AT-rich interaction domain 5B): (TS14, RNA in situ) PMID:11404092; (TS13, RNA in situ) PMID:11404092
- Boc (BOC cell adhesion associated, oncogene regulated): (TS17, RNA in situ) PMID:11891987
- Cyp26a1 (cytochrome P450, family 26, subfamily a, polypeptide 1): (TS15, RNA in situ) PMID:10354487
- Dact1 (dishevelled-binding antagonist of beta-catenin 1): (TS14, RNA in situ) PMID:16881060
- Dll1 (delta like canonical Notch ligand 1): (TS15, RNA in situ) PMID:17685488
- Emb (embigin): (TS15, RNA in situ) PMID:14613977
- Emx2 (empty spiracles homeobox 2): (TS13, RNA in situ) PMID:10409502; (TS13, RNA in situ) PMID:9165114
- Eya1 (EYA transcriptional coactivator and phosphatase 1): (TS15, RNA in situ) PMID:9006082; (TS17, RNA in situ) PMID:9006082
- Fgfr1 (fibroblast growth factor receptor 1): (TS15, RNA in situ) PMID:1667382
- Fgfr2 (fibroblast growth factor receptor 2): (TS17, RNA in situ) PMID:8393815; (TS15, RNA in situ) PMID:14517998; 1 more
- Gdnf (glial cell line derived neurotrophic factor): (TS15, RNA in situ) PMID:10704385; (TS13, RNA in situ) PMID:10704385
- Hoxd9 (homeobox D9): (TS17, RNA in situ) PMID:1348690
- Itga6 (integrin alpha 6): (TS15, RNA in situ) PMID:8573717
- Jag1 (jagged 1): (TS15, RNA in situ) PMID:17685488
- Lhx1 (LIM homeobox protein 1): (TS14, RNA in situ) PMID:7904966; (TS13, RNA in situ) PMID:7909459; 1 more
- Notch1 (notch 1): (TS15, immunohistochemistry) PMID:17685488
- Pax2 (paired box 2): (TS17, RNA in situ) PMID:1977574; (TS17, RNA in situ) PMID:16018995; 5 more
- Pax8 (paired box 8): (TS16, RNA in situ) PMID:17300925; (TS15, RNA in situ) PMID:17300925; 1 more
- Pcdh19 (protocadherin 19): (TS15, RNA in situ) PMID:16682261
- Rassf10 (Ras association (RalGDS/AF-6) domain family (N-terminal) member 10): (TS17, RNA in situ) PMID:32047266; (TS15, RNA in situ) PMID:32047266
- Runx1 (runt related transcription factor 1): (TS14, RNA in situ) PMID:7647375
- Sim1 (single-minded family bHLH transcription factor 1): (TS15, RNA in situ) PMID:8927054; (TS17, RNA in situ) PMID:8927054
- Six1 (sine oculis-related homeobox 1): (TS14, RNA in situ) PMID:7720577; (TS15, RNA in situ) PMID:7720577; 2 more
- Six2 (sine oculis-related homeobox 2): (TS17, immunohistochemistry) PMID:9551859; (TS17, RNA in situ) PMID:7720577; 1 more
- Six4 (sine oculis-related homeobox 4): (TS15, RNA in situ) PMID:17300925
- St8sia6 (ST8 alpha-N-acetyl-neuraminide alpha-2,8-sialyltransferase 6): (TS14, RNA in situ) PMID:22008794; (TS13, RNA in situ) PMID:22008794
- Tle3 (transducin-like enhancer of split 3): (TS16, RNA in situ) PMID:8989517
- Tle5 (TLE family member 5, transcriptional modulator): (TS16, RNA in situ) PMID:8989517
- Uncx (UNC homeobox): (TS17, RNA in situ) PMID:9286595

Further genes annotated to more specific terms (1):
Bmp4
